# regulation of lymphocyte proliferation

Organism: Homo sapiens
Source: Harmonizome dataset GO Biological Process Annotations 2025
Set type: biological process
Association: gene-biological process associations from curated gene annotations
Measurement: association by literature curation

Any process that modulates the frequency, rate or extent of lymphocyte proliferation. (Gene Ontology, GO_0050670)

Genes (19):
- AHR (aryl hydrocarbon receptor)
- CD209 (CD209 molecule)
- CD22 (CD22 molecule)
- FGF10 (fibroblast growth factor 10)
- IKZF3 (IKAROS family zinc finger 3)
- IL12A (interleukin 12A)
- IL12B (interleukin 12B)
- IL27 (interleukin 27)
- LEP (leptin)
- LGALS3 (galectin 3)
- MZB1 (marginal zone B and B1 cell specific protein)
- PTPN22 (protein tyrosine phosphatase non-receptor type 22)
- SLCO1B1 (solute carrier organic anion transporter family member 1B1)
- SOX11 (SRY-box transcription factor 11)
- TNFRSF1B (TNF receptor superfamily member 1B)
- TNFSF18 (TNF superfamily member 18)
- TNFSF8 (TNF superfamily member 8)
- TNFSF9 (TNF superfamily member 9)
- ZNF335 (zinc finger protein 335)

Link: http://amigo.geneontology.org/amigo/term/GO:0050670
